# spondylocarpotarsal synostosis syndrome

Organism: Drosophila melanogaster
Source: Alliance of Genome Resources disease annotations
Evidence codes: IEA electronic annotation

A bone development disease that is characterized by postnatal progressive vertebral fusions frequently manifesting as block vertebrae, contributing to an undersized trunk and a disproportionate short stature, scoliosis, lordosis, carpal and tarsal synostosis, with club feet and a mild facial dysmorphism, and that has material basis in autosomal recessive inheritance of homozygous or compound heterozygous mutation in the filamin B (FLNB) gene on chromosome 3p14.3.

Associated genes (2):
- cher (cheerio): implicated via orthology, IEA based on FLNB (Hsa), Flnb (Mmu)
- Mhc (Myosin heavy chain): implicated via orthology, IEA based on smyhc1 (Dre)

Identifier: DOID:0090116
Synonyms: congenital scoliosis with unilateral unsegmented bar; congenital synspondylism; SCT; SCT syndrome; spondylocarpotarsal syndrome; spondylocarpotarsal synostosis
Parent terms: is a autosomal recessive disease; is a scoliosis; is a synostosis; is a syndrome; is a Multiple Abnormalities
